positive regulation of neuronal action potential
Bos taurus, Gene Ontology annotations

Any process that activates or increases the frequency, rate or extent of neuronal action potential.

Identifier: GO:1904457
Synonyms: up regulation of neuronal action potential; up-regulation of neuronal action potential; upregulation of neuronal action potential
Parent terms: is a positive regulation of action potential; is a positive regulation of transmission of nerve impulse; is a regulation of neuronal action potential
Regulates: positively regulates neuronal action potential
Aspect: biological process
Evidence codes: IEA electronic annotation

Genes annotated directly (1):
- GBA1 (glucosylceramidase beta 1): involved in, IEA
